Organism: Homo sapiens
Source: DisGeNET, all sources
Class: Neoplastic Process

Score below 0.1, mostly text-mined (15):
TG CDKN1C ELN GPD2 GTF2I ICAM1 NME1 MAP2K1 MAP2K2 TSG101 TSHR VEGFA GTF2IRD1 TXNRD2 SMUG1

Disease: Thyroid cancer metastatic
UMLS: C1096666
